Organism: Homo sapiens
Source: Harmonizome dataset TISSUES Text-mining Tissue Protein Expression Evidence Scores
Set type: tissue
Association: protein-tissue associations from automated text-mining of biomedical literature
Measurement: association by text-mining

Genes (1650):
RHO, OPN4, RPE65, RCVRN, ABCA4, RBP3, SAG, CRX, TGFBI, PAX6, GRK1, FGF2, VEGFA, MYO7A, TAC1, RLBP1, BDNF, FN1, KRT3, NRL, GUCY2D, CRYAA, KERA, CRYGS, GJB2,
NOTCH1, VSX1, CDH23, DNAH8, KRT12, CNTF, MIP, NR2E3, TH, VSX2, CASP3, GNAT3, RPGR, MYOC, CALB1, TECTA, TGFB1, AANAT, ATOH7, KIF21A, GFAP, AQP4, AKR1B1, GLUL, TJP1,
FGF1, CD79A, CRB1, CALB2, NGF, CHAT, SLC26A4, TGFB2, RNGTT, GUCA1B, POU4F2, PDE6B, CALM1, CALM2, CALM3, ALB, NPR1, GUCY2C, PCDH15, ATOH1, CNGA3, BEST1, GLB1, LUM, KCNJ10,
POU4F3, DNTT, PRPH2, MMP2, MMP9, COCH, POU4F1, NTF3, GJA1, FOS, PVALB, RS1, SOD2, AIPL1, PAX2, CDH2, NOTUM, CD4, ACHE, ICAM1, SYP, OTX2, CALCA, CRYAB, CHST6,
AQP5, INS, NPS, RDH5, IL1B, TNF, OTOF, CFTR, TSPO, CNGB3, NDP, ELOVL4, NES, OCLN, GJA8, PCNA, IGF1, PDC, ENO2, JUN, GJD2, MUC5B, ASMT, LYZ, TYR,
AKT1, VIP, BPIFA1, MNX1, GDNF, NTF4, KCNQ4, PRCD, HEYL, USH1C, RPGRIP1, GJB6, ADCY2, GNAT2, RDH8, PRPF31, ROM1, BPIFA2, COL8A2, RGR, GNAT1, CA2, CFH, NPY, DECR1,
SLC26A5, WHRN, SHH, THY1, IFITM2, TNC, SST, FLT1, NEUROD1, GRIA4, LTF, ALDH3A1, MYO6, ALPP, CAT, SIX3, DPT, STATH, EFNA2, GUCA1A, MERTK, SLC4A11, CACNA1F, NYX, BAX,
BFSP2, LRAT, GRM6, CRYBB1, OPTC, ZNF469, LAMA3, SLC1A3, TULP1, GAP43, NGFR, CBS, CNGB1, MYO15A, MBP, ACP3, GJA3, LCAT, ATP2B2, ABCG2, MITF, ATXN7, DCN, BMP4, TP53,
FGFR1, CRYBB2, PDE6C, FTL, ASCL1, TMC1, KCNMA1, RDH12, DCXR, GUCA2A, CA6, FTH1, ELANE, SDHD, FOXE3, PTCH1, CCL2, PLCB2, ARR3, ALPG, ALPL, CD68, ISL1, TIMP1, EFHD1,
CEP290, RNASE3, IL6, CRYGD, FBXO7, USH2A, ACTG1, HIF1A, IL1A, TRPM1, HBA2, CHRNA4, HSPA4, TECTB, CERKL, CD44, VAX2, PDE6G, NF1, TIMP3, HBA1, EDN1, PSIP1, EGFR, CNGA2,
SOX2, PITPNM1, IMPG1, MMP1, MGAM, OPTN, CDH1, ESPN, PDGFB, RGS9BP, BSN, PLAT, SLC24A1, FGF7, EYA1, ANXA5, THBS1, GAD2, GPX1, PDE6A, CDKN2A, ACTB, PRPF3, CXCL8, AQP1,
CCN2, DES, NGB, EDA, CRLF1, NID1, KCNQ1, NEUROG1, GPX4, TMTC1, P2RX2, MUC16, TF, FLNA, CDHR1, LGALS4, COL18A1, PLG, GPX5, KCNE1, PROX1, NOS3, NCAM1, CLRN1, RPS19,
CHM, FGFR2, TLR4, MFRP, FOXC1, FASLG, SACS, LYVE1, HES5, CHD7, SIX1, BCHE, NXNL1, SLC1A7, KCNV2, MATN3, TIMP2, UBIAD1, KRT14, CRY2, PITX2, SLC17A7, FGF10, OPA1, ADCYAP1,
NF2, CTBP2, UNC119, TTR, SEMA3A, CTSD, EFNB2, EFNA5, HMOX1, SIX6, OTX1, CASP9, SRC, BSND, SLC6A1, TRPV1, IMPG2, CRY1, GAPDH, TENT5D, FBN1, CNGA4, TMC2, STAT3, MYO1C,
ITGAM, SDHC, MMP8, IKBKG, GRIA1, POU3F4, TACR1, GJC1, MUC4, OAT, MMP3, CABP4, TYRP1, HSPG2, TLR2, NTN1, SMAD2, HTN1, KNG1, EIF2AK3, GSTA4, VAX1, AMY1C, AMY1B, RET,
AMY1A, GSN, OCM2, ACE, RB1, MAPK8, FOXI1, PTGDS, LHX2, GSTA1, CAST, EPHB3, CP, GSTA3, GSTA2, NOX3, MAP2, CST4, TMPRSS3, P2RY2, PHOX2A, LIM2, NR3C1, SDF4, CD34,
VEGFC, FOXN4, KDR, GDF5, AIFM1, OPN1MW, MAPT, OCM, VCL, EPHB1, B3GAT1, ANGPT2, GSR, HMOX2, BCL2L1, BBS4, P2RX7, SLC17A8, EFEMP1, MARCHF7, AIF1, CARD17P, PANX1, PJVK, PLS1,
CX3CR1, SDHB, SLC12A2, SEBOX, GALNS, GNB5, MAG, BMP8B, GNA11, TMIE, TAP1, VANGL2, VCAM1, PALS1, GNA15, CREB1, EPHA3, NRP1, GJB3, MAP1B, ACKR1, TRIM37, DLL1, GCDH, ROBO2,
RRH, PTGS2, OPN1MW2, JAG1, TIMELESS, TRPM5, FZD4, DAG1, CDH4, CDKN1C, FSCN1, IVL, FAM161A, DNM2, ANGPT1, LAMB2, TGFB3, MAF, EPHB2, MPO, MYO3A, CRYBA2, NTS, PARP1, HEY2,
CXCL10, GUSB, OPN1SW, SLC16A8, CLDN7, SUCLG2, CLDN1, CASP8, ATP2B1, POMC, PTPRQ, NEFH, RHOD, CCND1, RBP1, WDR36, OTOP1, HTRA1, RP1L1, COL7A1, EPHA4, IDUA, FGF3, CRYGC, PLIN2,
PKD2L1, TXN, FGF8, LPO, MCOLN1, USH1G, BGN, OGN, DBH, HHLA1, GREM2, SLC25A16, FMOD, SERPINF1, OTOG, LCN1, KRT8, CSF2, SMARCA2, APOE, CDKN1B, NEUROD4, KRT4, AGAP2, CYP4V2,
EGFLAM, BEST2, AQP3, METTL13, RGS11, CYP1B1, FBXO2, MET, HMX3, DCT, INSR, CLCN3, LOXL1, A1BG, PLAU, CRYBA1, MYO1E, CLDN14, NOG, PDE5A, PNMA2, ENO1, SLC18A3, MOG, STRC,
CTSS, STRCP1, MATK, NEFM, ANK1, HCN1, PCDH11Y, CTSB, SBK1, FOXG1, ANO2, HRH1, MUC1, NT5E, KRT18, GPHN, PER2, PDSS1, SOX10, CFB, KLF10, MMP14, PGF, MCOLN3, RNASEH2A,
PRDX6, DSCAM, LACRT, PDGFRB, EDNRA, FUT4, NPPA, MYH14, PCDH11X, BMP7, MUC7, PLA2G1B, TMSB4X, DMD, COLQ, PITPNM2, OTOS, SLC17A6, ROBO3, GNRH1, SCARB1, KRT7, CRB2, SYN1, TRPA1,
SLC4A4, MECOM, VWF, CSN1S1, ARHGEF1, CLCNKB, PRNP, PAX3, TACSTD2, CYP2A13, DHX9, DLX5, BARHL1, DTNA, SCNN1A, COL11A2, PRPF8, CYCS, MTOR, GUCY2F, TLR3, CDK11A, GCG, GLA, OPA3,
EPHA5, ISL2, HESX1, TRPV4, HBEGF, RAC1, P2RX3, RHAG, GSDME, TBK1, RAC3, EFS, EYS, HGD, CHRNA9, ENTPD2, ARRB1, MAP4, ABAT, EFNB1, BPI, ADGRV1, GRXCR1, OPN5, GRIK1,
KCNK9, TNFRSF1A, ADCY8, MCM8, PKD1L3, GABBR1, RICTOR, SCARB2, PIP, ARL3, MSX1, WNT2B, ZIC2, ALDH1A1, COL4A1, AXL, COL11A1, FRY, SCN8A, LOX, CLOCK, ITGA2, RP2, LCA5, CNTN2,
HMX1, FGFR3, RTN4, SLC1A2, ADCY3, ABCC6, NPHP4, TRPC7, TUBA1A, EZR, NCAN, VCAN, COL11A2P1, CETN1, PTF1A, NOS1, CNR1, PRTN3, MLXIPL, RAB27A, BSG, CCK, CHGA, DLL4, ITGB1,
CCL3, PDYN, SPARC, HK1, ADCY1, GRIN2A, PRPF4, NEO1, COL1A2, RBFOX3, DEFB4A, LGALS3, GRM1, KIF3A, CYP2A6, G6PD, EDN2, AQP6, TGFBR2, OTOL1, CD36, CXCL12, GPR179, SERPINA4, OPN1LW,
BLOC1S6, NRCAM, NFE2L2, ATP6V1B1, PDE6H, EYA2, LAP3, SLC16A3, GATA3, GAL, SLC12A1, HSF4, DRD2, IL1RN, ELAVL3, TPH1, LHFPL5, SLC1A5, OSCAR, RD3, HLA-C, AQP2, SDC2, PPT1, ZBED4,
KRT15, KCNJ12, NXNL2, NRTN, ENTPD5, H3-3B, H3-3A, PEX19, SOX3, SLC17A5, CDC42, NUMB, GRM4, NPPC, CYP26C1, H3-7, DNASE1, GAD1, F2, CES1, GNGT2, PTPN11, MAPK3, CRYGB, MAML2,
RAB8A, CXCL1, ANOS1, IL4, CD59, MAPK14, GRP, DEFB1, NRP2, IMPDH1, EYA4, MME, ATP7B, JAG2, CNTFR, RDX, BCL2, C3, CCNDBP1, PCARE, KCNC1, HLA-B, STK38, F8, CD86,
PGRMC1, RGS7, SMAD7, PATE1, GRIN2B, EIF4G2, IFNB1, RIC8B, PITX3, ATP11A, COL1A1, OLFM3, PER1, EBF1, PXN, VAMP2, PRH2, CDH5, HOXA1, TSLP, CLUL1, NCALD, CDK5, CAV1, IGFBP3,
MYLK, CHPF, APP, PYGM, SMAD4, PDGFRA, KLF4, RTN4R, SLC2A1, NOTCH3, CSN3, BMP2, IL10, HLA-A, COA8, CMA1, PNMT, MYD88, TRPM8, ATP7A, EPO, MMP7, CCR2, DSP, MSN,
VIM, MMD, IL5, AVP, RBPJ, ACAN, CLDN5, RELN, SRBD1, IFNA2, TLR9, PYGB, BBS1, MYH13, PYGL, KCNA1, FOXP3, ANGPTL7, MYH6, LCK, IARS1, GBX2, NOTCH4, TYRO3, SYT1,
POC1B, RORB, ERBB2, HSP90AA1, FLT4, AR, KRT5, ALDH1A3, MLANA, LIN7C, TFRC, TNFRSF1B, ADRA1D, EPOR, CA4, NECTIN1, NFIC, NEUROG2, NFIX, SFRP2, HRAS, ADCY10, MYH15, ESR1, MYO5A,
FSCN2, HPGDS, LRP5, B4GALT5, ARSB, TAS1R2, LATS1, SMUG1, COL5A1, PRL, MMP10, CDH6, HGS, IL2, TMPRSS4, MIR184, PPARG, IFNA1, CTSC, GALC, MC1R, KEAP1, THRB, GRM7, ZEB1,
EGR1, LGALS7, ATP8A2, SLPI, CLCNKA, OLFM2, RGS9, SEMA3E, DDIT3, APAF1, TLR5, FUT2, KCNE3, TPT1, ARL2, MRAP, CCL5, NFKBIA, CYP26A1, HTN3, OGFR, PGLS, MUC19, COL2A1, ATF6,
ADAM9, DICER1, LOXHD1, FYCO1, TRH, HCN4, MUC2, ATP6AP1, SMAD5-AS1, KRT13, E2F3, CCDC66, DACH1, RAB3D, SMAD3, TFAP2A, NEFL, HAND2, RHD, CETN2, TBX5, IGF1R, DOCK3, ADCY9, OTOP2,
PTGER4, NARF, HDC, EPB41, CDH11, TSHR, CLDN11, SRCIN1, CCL11, EDNRB, ODC1, MPZ, GFI1, CAMP, JMJD6, ANO1, EPHA2, BARHL2, GNAQ, CRYM, KIF14, ADAMTSL4, FGF19, PROM1, SELE,
OTOP3, SORD, NME3, CHRM3, NME4, ADM, CLDN19, HSPA8, GRM2, FLG, IL17A, TBX1, FFAR4, TMCO1, SIX4, COL8A1, SOX9, SLC1A6, SLC22A20P, KRT1, WNT3A, OTOR, SLC8A1, MARS1, HMX2,
CRP, DKK1, UST, NUMBL, STX4, ARTN, OLFM1, SIRT1, MIF, OCA2, HMCN1, CTSV, TJP2, WFS1, HGF, FOXP2, PTEN, XBP1, MDH2, LAMA2, SEMA3F, COL4A5, FRMD7, LGALS1, SPRY1,
KCNJ16, COL4A3, TERT, LPA, PROS1, B2M, PDPN, HSF1, KRT19, GJB4, FRZB, TNR, CDKN1A, TRIOBP, JAK2, TKT, HAND1, ADORA1, STAT1, SLC16A7, PTPRD, FIZ1, ATF3, CD55, OMG,
MPIG6B, FZD1, FST, HSD11B2, TFF3, KLK1, RAX, NR3C2, KIF17, ATF4, CRTC1, ANXA2, RYR1, STX3, LAX1, CXCL9, EDN3, SLITRK6, SERPINE1, PRKN, CCL20, MDH1, ROBO1, PANX2, GPNMB,
GLI3, STX1A, EPYC, CTNS, SCGB1A1, VEGFB, SPRR1B, UGT2A1, PTPRR, CNTLN, CRYBB3, DDC, PBK, CDK13, HMGA2, ALDH1A2, UBB, GCLC, RIPK1, NOX4, PTPN12, TAT, TSPAN12, TPM1, PRH1,
APPL1, KIF3C, FBN2, ATP6V0A4, VHL, KCNJ2, CASP2, IGLL5, LGSN, UNC5B, CYP4B1, ATP2B3, CETN3, CERK, SOCS3, KIF3B, EPHA7, GJB5, SEMA6A, CST1, ASIC1, CABP1, MIB1, CCDC126, SFRP1,
PTPN1, SERPINB1, GLS, IL1R1, CRYZ, S100B, HSPA1A, PTPRZ1, CTNNB1, THBS2, SLC5A6, APOA1, LGALS7B, CDK4, MGP, HOXA2, IFT88, CNP, CFAP418, CDH19, GNAZ, CLU, CD80, SLC6A6, LINGO1,
ITGA6, CELSR3, P2RX1, BBS2, LHX3, HDAC9, MCAM, NOTCH2NLA, TRPC3, B3GLCT, PYCR1, CST3, B3GNT7, CYP2B6, CHRNA10, NOTCH2, DMBT1, KIF22, FBXO11, SNCG, ELP1, CLEC2B, NSF, DKK3, GOT2,
TRPC1, CA3, MBTPS1, S100A4, SMO, MYH9, GLRA3, ILK, CCR3, DSE, SLC44A2, ARRB2, SUCNR1, LFNG, SCG2, GRIA2, OTOA, CAPN2, GPR143, TSHZ2, ADRB2, IDO1, CD46, SGPL1, RIMS1,
DNASE2B, CXCL2, NME2, TRPV3, C1QTNF5, EPHA6, CDH7, TXNIP, MARVELD2, SPG7, CLN3, SRPX2, GLS2, KRT20, TXNRD2, RFTN1, PDE6D, TAS1R3, GABRR1, A1CF, COL4A2, RAX2, KIRREL2, CHML, CDKN2B,
IFT20, KCNQ5, FGF5, TIMM8A, INA, DSTN, XIAP, RGPD3, ANG, PRDM5, CLCA1, CFP, LEF1, RDH10, SYT2, ASIC2, TBCE, MSRA, MYOD1, FGF9, TUB, SERPINH1, WDR1, RARS1, RBPMS,
MKI67, PDZD7, TMEM126A, CCL13, CTNND1, TG, FBXO17, HNMT, ATP12A, SLC12A7, OPN3, TRPC4, ITGB4, SIX2, DHDDS, ATP4A, ITGA9, LEP, SIGMAR1, MAPDA, IRF6, TPRN, BACE1, PRRC2A, MYO5C,
NPTXR, COL4A4, PTGFR, SCGN, ATG5, FGFR4, SNAP23, PRELP, MBD5, ABCB1, ROBO4, MB, AOX1, TNFSF13B, SCN3A, DDT, ARSH, PSPN, AGTR1, DLG3, CNTNAP1, UBC, NID2, SNAP25, ZNF423,
CNGA1, GNB3, LRP2, CSAD, CXCR3, HEPH, SARS1, NPR3, C5AR1, GSK3B, RPS27A, SIGLEC10, POLG, FZD6, CXCR2, GSAP, BHLHE22, PCLAF, MLPH, CDK2, PSMC6, KCNC4, TAS1R1, CAPN1, DCX,
ERBB3, GLI2, USP9X, VASH1, C2, TFAM, EFNA3, STRA6, BPIFB4, APOD, MFGE8, DPAGT1, KRT10, FOXI2, MDK, P2RX4, NMNAT1, SDR9C7, ADCY6, ENDOG, MFN2, ALK, SCN2A, BEST4, MSTO1,
CAPNS1, CANX, ADH5, TRPV2, GUK1, B9D2, DNAAF10, SLC32A1, DPYSL5, CLDN9, MKS1, RHOA, DR1, FBLN2, SPP1, HPSE, PPP1R12A, CDIPT, IFT57, TGFBR1, PDE4A, TLR1, CD40, HEY1, DAND5,
KCNA2, PLP1, NDUFB11, MBTPS2, VDAC3, AGER, CCL4, RAB1B, PDE1C, CAMK2G, ADCY5, CABP5, SAR1A, RANBP2, SLC16A12, IGFBP5, ADCY4, CST5, LGTN, NOS2, HTRA3, CEACAM16, RBMS1, CYP26B1, MYO3B,
TRPC6, SRY, NPHP1, FOXF1, SRRM1, MUSK, TNFRSF14, ABL2, REN, PAX7, IQCB1, TSHZ1, PPEF1, TAMALIN, AREG, MMP25, DDB1, TUBE1, DGKQ, ATP1A1, KNTC1, LALBA, LTBP2, CCN1, SALL1,
LDHA, CCL17, STAT6, BPIFB3, GYPC, ARSA, MYOG, PRSS21, CYP2E1, ADCY7, VLDLR, SELP, PTPN3, RALA, CYBA, AHR, IGF2, ESAM, GSS, GDF11, DIO2, HES6, LMLN, CADM1, ARPP21,
LBP, CLN6, GRM8, NR2E1, E2F2, GRIN2D, UGDH, B4GALNT2, HSPA1B, CA14, EYA3, RARA, NLRP3, GPI, VAMP8, TTC8, ATP1A4, GZMM, LRIT3, MAPK9, MIR183, CRYGA, DYNC2LI1, SV2B, EMX1,
KIRREL3, FGF4, TBCD, HTR1A, SCRT1, ELN, RING1, BMP5, NKX2-1, CHST5, FZD5, NRN1, SCN10A, SUB1, ZFP64, RGMB, RGMA, DNASE1L1, MPP4, ASPN, SOX1, MAK, VEZT, SLC24A5, PLXNA4,
GDF6, SYNPR, MSRB3, PER3, PFN2, AK6, OLIG2, IGFBP2, EXOC6, SLC10A1, CLCN2, KRT81, RAP2A, RPTOR, CLCA2, GABRR2, MARCKS, IRX6, PNISR, PPIG, PTPRC, PARD3, LIG3, HCN2, KCNN4,
SYBU, SLC5A7, ABCC4, EPHB4, LTBP1, PAX8, PFN1, B4GALNT1, SIAH2, POPDC1, C1QA, APC, ANXA1, PCNX3, NOCT, RNF113B, SLC38A5, TP63, POU6F2, GRM5, SP1, CHRDL1, MPDZ, ROCK1, PITX1,
EFTUD2, PDCL, GRIK4, CALD1, CLEC3A, BMI1, SLC18A2, NHERF1, MUC20, SOX11, DST, EMX2, KLF6, NME7, KCNQ2, CDR2L, RAP2B, MSX2, ALOX15B, NELFCD, LY96, RP1, IFT122, GSTM1, CFHR3,
SMPX, PPY, PTH, ESCO2, PGK1, RERE, BCAN, HSPA5, SLC7A14, GLI1, ARF3, SLC25A21, AQP7, PLEKHA1, POR, ITGA4, WNT7B, FOXC2, PLVAP, ERBB4, TBC1D24, TGM1, CLCA4, SFTPD, CCR5,
KCNJ14, LIN7A, DRD4, NR2F1, RGS6, SLC6A11, UNC5A, H2AX, PLCB4, MSRB1, HTR3A, CFHR1, HSPD1, UTRN, G6PC1, MREG, STT3A, DLG4, ELMOD1, NOD1, CTSA, MAPK1, ZHX2, PRPF6, MYO1F

Gene list: sense organ
A bodily structure that receives a stimulus (as heat or sound waves) and is affected in such a manner as to initiate a wave of excitation in associated sensory nerve fibers which convey specific impulses to the central nervous system where they are interpreted as corresponding sensations: RECEPTOR. (BRENDA Tissue and Enzyme Source Ontology, BTO_0000202)
